Relations of Homo sapiens NSD3 in curated interaction databases, through Pathway Commons

NSD3 interacts with AKT1 (IntAct/BioGRID) [PMID 25640309]; APEX1 (BioGRID) [PMID 34079125]; ASF1A (BioGRID) [PMID 34079125]; ATM (IntAct/BioGRID) [PMID 25640309]; BCAR3 (IntAct/BioGRID) [PMID 25640309]; BCL7A (BioGRID) [PMID 21555454]; BCL7C (BioGRID) [PMID 21555454]; BOD1L1 (BioGRID) [PMID 26626481]; BPTF (BioGRID) [PMID 26626481]; BRD2 (IntAct/BioGRID) [PMID 26496610, 30554943, 31753913]; BRD3 (BioGRID) [PMID 30554943, 31753913]; BRD4 (DIP/BioGRID) [PMID 21555454, 24875858, 26626481, 27291650, 29176719, 30554943 and 3 more]; BRD9 (BioGRID) [PMID 21555454]; BRDT (BioGRID) [PMID 30554943]; CASP8 (IntAct/BioGRID) [PMID 25640309]; CBLC (BioGRID) [PMID 28205554]; CBX1 (IntAct/BioGRID) [PMID 26496610, 35271311]; CBX3 (IntAct/BioGRID) [PMID 20936779, 34079125]; CBX5 (IntAct/BioGRID) [PMID 21516116, 25416956, 32814053]; CCDC71 (BioGRID) [PMID 34780483]; CCNT1 (BioGRID) [PMID 20670891]; CDC14B (IntAct/BioGRID) [PMID 27880917]; CDKN2A (IntAct/BioGRID) [PMID 25640309]; CENPA (BioGRID) [PMID 34079125]; CHD8 (BioGRID) [PMID 26626481].
NSD3 interacts with CHEK2 (IntAct/BioGRID) [PMID 25640309]; CLU (IntAct) [PMID 31413325]; COIL (BioGRID) [PMID 34079125]; CRNN (BioGRID) [PMID 21555454]; CUL3 (BioGRID) [PMID 35563538]; DAXX (IntAct/BioGRID) [PMID 23455924]; DHX9 (BioGRID) [PMID 35271311]; DOCK7 (IntAct/BioGRID) [PMID 23455924]; DOT1L (BioGRID) [PMID 35850772]; EPB41 (IntAct/BioGRID) [PMID 30021884]; ESR1 (IntAct/BioGRID) [PMID 25640309, 31527615]; ESR2 (BioGRID) [PMID 29509190]; ETV3 (IntAct/BioGRID) [PMID 23455924]; FGFR3 (IntAct) [PMID 32814053]; FGFR4 (IntAct/BioGRID) [PMID 25640309]; GLIS2 (BioGRID) [PMID 28205554]; GLYR1 (IntAct/BioGRID) [PMID 23455924]; H1-1 (IntAct/BioGRID) [PMID 23455924]; H2BC10 (IntAct/BioGRID) [PMID 25281560, 34079125]; H2BC21 (BioGRID) [PMID 35271311]; H2BC3 (BioGRID) [PMID 27248496]; H2BC4 (IntAct/BioGRID) [PMID 25281560, 34079125]; H2BC6 (IntAct/BioGRID) [PMID 25281560, 34079125]; H2BC7 (IntAct/BioGRID) [PMID 25281560, 34079125]; H2BC8 (IntAct/BioGRID) [PMID 25281560, 34079125].
NSD3 interacts with H3-3A (BioGRID) [PMID 36089195]; H3-3B (BioGRID) [PMID 36089195]; H3-4 (BioGRID) [PMID 23269674]; H3-5 (IntAct/BioGRID) [PMID 23455924]; H3C1 (BioGRID) [PMID 25494638, 26912663, 33361816, 34079125, 34271259, 36089195]; H3C10 (BioGRID) [PMID 25494638, 26912663, 33361816, 34079125, 34271259, 36089195]; H3C11 (BioGRID) [PMID 25494638, 26912663, 33361816, 34079125, 34271259, 36089195]; H3C12 (BioGRID) [PMID 25494638, 26912663, 33361816, 34079125, 34271259, 36089195]; H3C2 (BioGRID) [PMID 25494638, 26912663, 33361816, 34079125, 34271259, 36089195]; H3C3 (BioGRID) [PMID 25494638, 26912663, 33361816, 34079125, 34271259, 36089195]; H3C4 (BioGRID) [PMID 25494638, 26912663, 33361816, 34079125, 34271259, 36089195]; H3C6 (BioGRID) [PMID 25494638, 26912663, 33361816, 34079125, 34271259, 36089195]; H3C7 (BioGRID) [PMID 25494638, 26912663, 33361816, 34079125, 34271259, 36089195]; H3C8 (BioGRID) [PMID 25494638, 26912663, 33361816, 34079125, 34271259, 36089195]; H4C1 (BioGRID) [PMID 25494638, 30804502]; H4C11 (BioGRID) [PMID 25494638, 30804502]; H4C12 (BioGRID) [PMID 25494638, 30804502]; H4C13 (BioGRID) [PMID 25494638, 30804502]; H4C14 (BioGRID) [PMID 25494638, 30804502]; H4C15 (BioGRID) [PMID 25494638, 30804502]; H4C16 (BioGRID) [PMID 25494638, 30804502]; H4C2 (BioGRID) [PMID 25494638, 30804502]; H4C3 (BioGRID) [PMID 25494638, 30804502]; H4C4 (BioGRID) [PMID 25494638, 30804502]; H4C5 (BioGRID) [PMID 25494638, 30804502].
NSD3 interacts with H4C6 (BioGRID) [PMID 25494638, 30804502]; H4C8 (BioGRID) [PMID 25494638, 30804502]; H4C9 (BioGRID) [PMID 25494638, 30804502]; HOXC4 (IntAct/BioGRID) [PMID 23455924]; HRAS (IntAct) [PMID 32814053]; KDM1B (IntAct/BioGRID) [PMID 20670891, 26496610]; KIF20A (BioGRID) [PMID 31586073]; LAMTOR2 (BioGRID) [PMID 35271311]; LMNA (IntAct/BioGRID) [PMID 32814053, 34079125]; LMNB1 (BioGRID) [PMID 34079125]; LSM3 (IntAct/BioGRID) [PMID 26496610]; MACROH2A1 (BioGRID) [PMID 21555454, 28242625]; MEN1 (BioGRID) [PMID 35850772]; MLLT6 (IntAct/BioGRID) [PMID 25416956]; MNDA (IntAct/BioGRID) [PMID 23455924]; MYC (BioGRID) [PMID 28205554, 31638140]; NFIC (BioGRID) [PMID 28205554]; NUP43 (BioGRID) [PMID 37689310]; NUP50 (BioGRID) [PMID 34079125]; PARP1 (BioGRID) [PMID 34079125]; PAX2 (IntAct/BioGRID) [PMID 25640309]; POLR1G (BioGRID) [PMID 34079125]; PPM1D (IntAct/BioGRID) [PMID 25640309]; PRNP (BioGRID) [PMID 36543142]; RAD51 (IntAct/BioGRID) [PMID 25640309].
NSD3 interacts with RB1CC1 (IntAct/BioGRID) [PMID 25640309]; RIGI (BioGRID) [PMID 32513696]; RPL30 (IntAct/BioGRID) [PMID 30021884]; RPL31 (BioGRID) [PMID 34079125]; RPS4Y1 (BioGRID) [PMID 24981860]; RPS6 (BioGRID) [PMID 34079125]; SEPTIN6 (IntAct/BioGRID) [PMID 23455924]; SLU7 (IntAct/BioGRID) [PMID 23455924]; SMARCA2 (BioGRID) [PMID 21555454]; SMARCA4 (BioGRID) [PMID 21555454]; SMARCC1 (BioGRID) [PMID 21555454]; SNRNP40 (BioGRID) [PMID 37689310]; SOX3 (BioGRID) [PMID 28205554]; SOX4 (BioGRID) [PMID 28205554]; SPAG8 (IntAct/BioGRID) [PMID 23455924]; SPRED1 (IntAct) [PMID 32814053]; SS18L1 (BioGRID) [PMID 21555454]; STAC3 (IntAct/BioGRID) [PMID 23455924]; TAX1BP1 (BioGRID) [PMID 33545068]; TCF3 (BioGRID) [PMID 28205554]; TEAD2 (BioGRID) [PMID 28205554]; TERF2IP (BioGRID) [PMID 34079125]; TERT (BioGRID) [PMID 28205554]; TGFB1 (IntAct/BioGRID) [PMID 25640309]; TGFBR2 (IntAct) [PMID 32814053].
NSD3 interacts with TIPARP (BioGRID) [PMID 35439318]; TOP3B (BioGRID) [PMID 35748872]; TRIM55 (IntAct/BioGRID) [PMID 31391242]; TRIM63 (IntAct/BioGRID) [PMID 31391242]; TRIM67 (BioGRID) [PMID 36215168]; UBE2I (IntAct/BioGRID) [PMID 23455924]; VIRMA (BioGRID) [PMID 29507755]; YEATS4 (IntAct/BioGRID) [PMID 26496610]; YWHAH (IntAct/BioGRID) [PMID 36931259]; ZBTB38 (BioGRID) [PMID 29490077]; ZNF330 (BioGRID) [PMID 34079125]; ZNF557 (BioGRID) [PMID 23455924]; ZNF57 (IntAct) [PMID 23455924].